periorbital fullness
Homo sapiens, Harmonizome dataset HPO Gene-Disease Associations

Increase in periorbital soft tissue. (Human Phenotype Ontology, HP_0000629)

Link: http://compbio.charite.de/hpoweb/showterm?id=HP:0000629
Set type: phenotype
Association: gene-phenotype associations by mapping disease genes to disease phenotypes
Measurement: association by data aggregation

Genes (7):
DOCK7, FGFR2, TWIST2, FGFR3, FGF10, NRAS, GNE
